Organism: Rattus norvegicus
Source: Alliance of Genome Resources disease annotations
Evidence codes: IEA electronic annotation

Associated genes (1):
- Psmb4 (proteasome 20S subunit beta 4): implicated via orthology, IEA based on PSMB4 (Hsa)

Disease: proteosome-associated autoinflammatory syndrome 3
An autosomal recessive syndrome with onset in early infancy. Affected individuals present with nodular dermatitis, recurrent fever, myositis, panniculitis-induced lipodystrophy, lymphadenopathy, and dysregulation of the immune response, particularly associated with abnormal type I interferon-induced gene expression patterns. (OMIM)
Identifier: DOID:0060916
Synonyms: PRAAS3; proteosome-associated autoinflammatory syndrome 3, digenic; PSMB4-RELATED CONDITION
Parent terms: is a autosomal recessive disease; is a proteasome-associated autoinflammatory syndrome; is a digenic disease
